# potassium ion transmembrane transport

Organism: Danio rerio
Source: Gene Ontology annotations
Aspect: biological process
Evidence codes: IBA biological aspect of ancestor; IDA direct assay; IEA electronic annotation; ISS sequence or structural similarity

A process in which a potassium ion is transported from one side of a membrane to the other.

Genes annotated directly (5):
- tmem175 (transmembrane protein 175): involved in, ISS
- pkd2 (polycystic kidney disease 2): involved in, ISS; IBA
- abcb8 (ATP binding cassette subfamily B member 8): involved in, ISS
- abcc9 (ATP binding cassette subfamily C member 9): involved in, IBA; IEA
- kcnma1a (potassium calcium-activated channel subfamily M alpha 1a): involved in, IDA PMID:22139424; IBA

Genes annotated directly: involved in, IBA (48):
hcn2b hcn3 hcn4 hcn4l kcna10a kcna10b kcna1a kcna1b kcna2a kcna3a kcna3b kcna4 kcna5 kcnb1 kcnb2a kcnb2b kcnc1b kcnc3b kcnd1 kcnd2 kcnf1b kcng2 kcng3 kcng4a kcng4b
kcnh1b kcnh3 kcnh5b kcnn3 kcnn4 kcnv1 kcnv2a pkd2l1 si:ch73-334d15.4 si:dkey-43k4.5 si:rp71-39b20.4 slc12a1 slc12a10.2 slc12a10.3 slc12a2 slc12a3 slc12a4 slc12a5b slc12a7a slc12a7b slc12a8 slc12a9 zgc:153039

Genes annotated directly: involved in, IEA (63):
- kcnk4a (potassium two pore domain channel subfamily K member 4a)
- snap25b (synaptosome associated protein 25b)
- slc12a5a (solute carrier family 12 member 5a)
- kcnc3a (potassium voltage-gated channel subfamily C member 3a)
- kcnq3 (potassium voltage-gated channel subfamily Q member 3)
- slc24a4a (solute carrier family 24 member 4a)
- kcnq1.1 (potassium voltage-gated channel subfamily Q member 1, tandem duplicate 1)
- kcnk5a (potassium two pore domain channel subfamily K member 5a)
- kcnk12 (potassium two pore domain channel subfamily K member 12)
- kcnj3a (potassium inwardly rectifying channel subfamily J member 3a)
- abcc8 (ATP binding cassette subfamily C member 8)
- slc17a6b (solute carrier family 17 member 6b)
- slc24a1 (solute carrier family 24 member 1)
- slc24a4b (solute carrier family 24 member 4b)
- kcnh7b (potassium channel, voltage gated eag related subfamily H, member 7b)
- kcnj4 (potassium inwardly rectifying channel subfamily J member 4)
- lrtm1 (leucine rich repeat transmembrane protein 1)
- kcnmb3 (potassium calcium-activated channel subfamily M regulatory beta subunit 3)
- kcnh2b (potassium voltage-gated channel subfamily H member 2b)
- kcnq1.2 (potassium voltage-gated channel, KQT-like subfamily, member 1.2)
- kcnq4 (potassium voltage-gated channel subfamily Q member 4)
- snap25a (synaptosome associated protein 25a)
- kcnq5b (potassium voltage-gated channel subfamily Q member 5b)
- kcnn1a (potassium calcium-activated channel subfamily N member 1a)
- kcna2b (potassium voltage-gated channel subfamily A member 2b)
- kcnk4b (potassium two pore domain channel subfamily K member 4b)
- slc24a2b (solute carrier family 24 member 2b)
- kcnq2a (potassium voltage-gated channel subfamily Q member 2a)
- cngk (cyclic nucleotide-gated potassium channel)
- abcc8b (ATP binding cassette subfamily C member 8b)
- kcnk7 (potassium two pore domain channel subfamily K member 7)
- kcnn2 (potassium calcium-activated channel subfamily N member 2)
- kcnn1b (potassium calcium-activated channel subfamily N member 1b)
- kcnab1b (potassium voltage-gated channel subfamily A regulatory beta subunit 1b)
- kcnj2b (potassium inwardly rectifying channel subfamily J member 2b)
- kcnk9 (potassium two pore domain channel subfamily K member 9)
- kcnh4b (potassium voltage-gated channel subfamily H member 4b)
- kcnab1a (potassium voltage-gated channel subfamily A regulatory beta subunit 1a)
- kcna7 (potassium voltage-gated channel subfamily A member 7)
- kcnh8 (potassium voltage-gated channel subfamily H member 8)
- kcnj20 (potassium inwardly rectifying channel subfamily J member 20)
- slc9d1 (solute carrier family 9 member D1)
- letm1 (leucine zipper and EF-hand containing transmembrane protein 1)
- lrrc38a (leucine rich repeat containing 38a)
- s100p (S100 calcium binding protein P)
- kcnab2a (potassium voltage-gated channel subfamily A regulatory beta subunit 2a)
- lrtm2a (leucine rich repeat transmembrane protein 2a)
- kcnj6 (potassium inwardly rectifying channel subfamily J member 6)
- kcnk2b (potassium two pore domain channel subfamily K member 2b)
- kcnh1a (potassium voltage-gated channel subfamily H member 1a)
- kcnq5a (potassium voltage-gated channel subfamily Q member 5a)
- lrrc38b (leucine rich repeat containing 38b)
- slc17a6a (solute carrier family 17 member 6a)
- kcnh2a (potassium voltage-gated channel subfamily H member 2a)
- hcn1 (hyperpolarization activated cyclic nucleotide gated potassium channel 1)
- kcnh7a (potassium voltage-gated channel subfamily H member 7a)
- slc24a3 (solute carrier family 24 member 3)
- slc12a6 (solute carrier family 12 member 6)
- kcnv2b (potassium voltage-gated channel modifier subfamily V member 2b)
- kcnj14 (potassium inwardly rectifying channel subfamily J member 14)
- kcnab2b (potassium voltage-gated channel subfamily A regulatory beta subunit 2b)
- kcnq2b (potassium voltage-gated channel subfamily Q member 2b)
- lrrc52 (leucine rich repeat containing 52)

Genes annotated directly: involved in, IEA; IBA (9):
tmem38a kcnk1b kcnk3a kcnk3b kcnk6 kcnk12l kcnk15 kcnk10b kcnk20

Further genes annotated to more specific terms (20):
- atp1a3a (ATPase Na+/K+ transporting subunit alpha 3a)
- atp1b2a (ATPase Na+/K+ transporting subunit beta 2a)
- kcnd3 (potassium voltage-gated channel subfamily D member 3)
- kcne4 (potassium voltage-gated channel subfamily E regulatory subunit 4)
- kcnj10a (potassium inwardly rectifying channel subfamily J member 10a)
- kcnj10b (potassium inwardly rectifying channel subfamily J member 10b)
- kcnj12a (potassium inwardly rectifying channel subfamily J member 12a)
- kcnj12b (potassium inwardly rectifying channel subfamily J member 12b)
- kcnj15 (potassium inwardly rectifying channel subfamily J member 15)
- kcnj16a (potassium inwardly rectifying channel subfamily J member 16a)
- kcnj19a (potassium inwardly rectifying channel subfamily J member 19a)
- kcnj19b (potassium inwardly rectifying channel subfamily J member 19b)
- kcnj1a.1 (potassium inwardly rectifying channel subfamily J member 1a, tandem duplicate 1)
- kcnj1a.2 (potassium inwardly rectifying channel subfamily J member 1a, tandem duplicate 2)
- kcnj1a.3 (potassium inwardly rectifying channel subfamily J member 1a, tandem duplicate 3)
- kcnj1a.4 (potassium inwardly rectifying channel subfamily J member 1a, tandem duplicate 4)
- kcnj1a.6 (potassium inwardly rectifying channel subfamily J member 1a, tandem duplicate 6)
- kcnj3b (potassium inwardly rectifying channel subfamily J member 3b)
- kcnj5 (potassium inwardly rectifying channel subfamily J member 5)
- kcnj9 (potassium inwardly rectifying channel subfamily J member 9)

Identifier: GO:0071805
Synonyms: potassium ion membrane transport
Parent terms: is a potassium ion transport; is a monoatomic cation transmembrane transport
Child terms with annotated genes: potassium ion export across plasma membrane (2); potassium ion import across plasma membrane (20)
